# positive regulation of autophagy

Organism: Sus scrofa
Source: Gene Ontology annotations
Aspect: biological process
Evidence codes: IBA biological aspect of ancestor; IEA electronic annotation; ISS sequence or structural similarity

Any process that activates, maintains or increases the rate of autophagy. Autophagy is the process in which cells digest parts of their own cytoplasm.

Genes annotated directly (6):
- BECN1 (beclin 1): involved in, IEA; ISS
- FOXO1 (forkhead box O1): involved in, ISS; IEA
- IFNG (interferon gamma): involved in, ISS; IEA
- PRKAA1 (protein kinase AMP-activated catalytic subunit alpha 1): involved in, IEA; ISS; IBA
- RNF152 (ring finger protein 152): involved in, IEA; IBA
- TMEM59 (transmembrane protein 59): involved in, ISS; IBA

Genes annotated directly: involved in, IEA (31):
AMBRA1 ATG101 ATG13 ATG2A DAPK1 DCN DEPTOR ENDOG FLCN FOXO3 IRGQ KAT5 MID2 OPTN PIK3C2A PIM2 RAB37 SETD2 SH3BP4 SH3GLB1 SLC35D3 SQSTM1 STK11 TBK1 TP53INP1
TPCN1 TRIM23 UBR4 UFL1 ULK1 USP20

Genes annotated directly: involved in, IBA (4):
- A0A5G2RD16
- DEPDC5 (DEP domain containing 5, GATOR1 subcomplex subunit)
- LOC102159510 (polyprenol dehydrogenase)
- NPRL3 (NPR3 like, GATOR1 complex subunit)

Genes annotated directly: involved in, IBA; IEA (8):
GSK3A LRRK2 PRKAA2 SVIP TFEB TRIM21 TRIM32 TRIM65

Further genes annotated to more specific terms (54):
- RAB3GAP1 (RAB3 GTPase activating protein catalytic subunit 1)
- PIP4K2C (phosphatidylinositol-5-phosphate 4-kinase type 2 gamma)
- ATP5IF1 (ATP synthase inhibitory factor subunit 1)
- WDR24 (WD repeat domain 24)
- SMCR8 (SMCR8-C9orf72 complex subunit)
- HTT (huntingtin)
- MUL1 (mitochondrial E3 ubiquitin protein ligase 1)
- RNF31 (ring finger protein 31)
- SUPT5H (SPT5 homolog, DSIF elongation factor subunit)
- DDRGK1 (DDRGK domain containing 1)
- SESN2 (sestrin 2)
- SNX7 (sorting nexin 7)
- UBE2A (ubiquitin conjugating enzyme E2 A)
- PIP4K2B (phosphatidylinositol-5-phosphate 4-kinase type 2 beta)
- PAFAH1B2 (platelet activating factor acetylhydrolase 1b catalytic subunit 2)
- RUFY4 (RUN and FYVE domain containing 4)
- TOMM7 (translocase of outer mitochondrial membrane 7)
- CAMKK2 (calcium/calmodulin dependent protein kinase kinase 2)
- TSC2 (TSC complex subunit 2)
- RAB3GAP2 (RAB3 GTPase activating non-catalytic protein subunit 2)
- RALB (RAS like proto-oncogene B)
- FYCO1 (FYVE and coiled-coil domain autophagy adaptor 1)
- GDF1 (growth differentiation factor 1)
- CDC37 (cell division cycle 37, HSP90 cochaperone)
- CHEK2 (checkpoint kinase 2)
- ELAPOR1 (endosome-lysosome associated apoptosis and autophagy regulator 1)
- PIP4K2A (phosphatidylinositol-5-phosphate 4-kinase type 2 alpha)
- HSPB8 (heat shock protein family B (small) member 8)
- ZDHHC19 (zinc finger DHHC-type palmitoyltransferase 19)
- BAG3 (BAG cochaperone 3)
- SLC25A5 (solute carrier family 25 member 5)
- ATM (ATM serine/threonine kinase)
- HDAC6 (histone deacetylase 6)
- SNX4 (sorting nexin 4)
- LRSAM1 (leucine rich repeat and sterile alpha motif containing 1)
- PLK3 (polo like kinase 3)
- DELE1 (DAP3 binding cell death enhancer 1)
- SESN1 (sestrin 1)
- USP33 (ubiquitin specific peptidase 33)
- SNX30 (sorting nexin family member 30)
- SLC25A4 (solute carrier family 25 member 4)
- HK2 (hexokinase 2)
- PINK1 (PTEN induced kinase 1)
- SNX18 (sorting nexin 18)
- IL4 (interleukin 4)
- WIPI1 (WD repeat domain, phosphoinositide interacting 1)
- WAC (WW domain containing adaptor with coiled-coil)
- EIF2AK1 (eukaryotic translation initiation factor 2 alpha kinase 1)
- ADRB2 (adrenoceptor beta 2)
- CALCOCO2 (calcium binding and coiled-coil domain 2)
- SESN3 (sestrin 3)
- TRIM13 (tripartite motif containing 13)
- STING1 (stimulator of interferon response cGAMP interactor 1)
- WDR45 (WD repeat domain 45)

Identifier: GO:0010508
Parent terms: is a positive regulation of catabolic process; is a regulation of autophagy
Regulates: positively regulates autophagy
Child terms with annotated genes: positive regulation of macroautophagy (60); positive regulation of autophagy of mitochondrion (16); positive regulation of chaperone-mediated autophagy (1)
